Set: PMC8519730-Table 4.XLSX-Up list-Gene Name
Species: Homo sapiens
Database: Enrichr library Rummagene signatures
Study: PMC8519730
Set type: gene sets mined from supplementary tables of open-access papers
Resource: https://rummagene.com/

Labelled up (38):
ACAD8 ACOT7 ALDH1L1 ALDH9A1 ALDOA ALDOC ATP6V0A1 BLVRA CISD1 CRPPA DECR1 DGUOK FABP5 FABP5P3 GAPVD1 GDA GFAP GNG7 GOT2 GSTO1 H2AZ2 HADHA HBB HBD HBG1
HBG2 IDH2 MDH1 MRPS9 NDUFB6 PPA2 SDHA SLC25A24 STX1A STX1B SYN1 SYN2 THOP1
